# VU0155094

Organism: Homo sapiens
Source: Probes & Drugs

Targets (8):
- AMPC: biochemical pActivity 4.0
- GAA (alpha glucosidase): biochemical pActivity 4.45
- GRM4 (glutamate metabotropic receptor 4): biochemical pActivity 5.5; cellular pActivity 5.48
- GRM7 (glutamate metabotropic receptor 7): biochemical pActivity 5.82; cellular pActivity 5.82
- GRM8 (glutamate metabotropic receptor 8): allosteric modulator; biochemical pActivity 5.0; cellular pActivity 6.04
- MAPK1 (mitogen-activated protein kinase 1): biochemical pActivity 4.55
- MAPT (microtubule associated protein tau): biochemical pActivity 4.53
- RORC (RAR related orphan receptor C): biochemical pActivity 4.65
